# IL6R

Organism: Homo sapiens
Source: Enrichr library BioPlex 2017
Set type: proteins that physically interact with the named protein or belong to its complex
Resource: http://bioplex.hms.harvard.edu/

Genes (10):
FAAP100 FERRY3 CRYZL1 PPP1R21 COPRS TBCK FANCL CETN2 FANCB MID1
